Glutathione
Homo sapiens, Harmonizome dataset MW Enzyme Metabolite Associations

Link: https://www.kegg.jp/entry/C00051
Set type: metabolite
Association: protein-metabolite associations from low-throughput or high-throughput metabolomics studies
Measurement: association by data aggregation

Genes (38):
ETHE1, GGT1, GGT5, GGT6, GGT7, GLO1, GPX1, GPX2, GPX3, GPX4, GPX7, GPX8, GSR, GSS, GSTA1, GSTA2, GSTA3, GSTA4, GSTA5, GSTM1, GSTM2, GSTM3, GSTM4, GSTM5, GSTO1,
GSTO2, GSTP1, GSTT1, GSTT2, GSTT2B, HAGH, HPGDS, LTC4S, MGST1, MGST2, MGST3, PRDX6, SQOR
